Organism: Sus scrofa
Source: Gene Ontology annotations
Aspect: biological process
Evidence codes: IBA biological aspect of ancestor; IEA electronic annotation; ISS sequence or structural similarity

Genes annotated directly (4):
- BAG6 (BAG cochaperone 6): involved in, IEA; ISS
- TP73 (tumor protein p73): involved in, IBA; IEA
- PHLDA3 (pleckstrin homology like domain family A member 3): involved in, IBA; IEA
- AEN (apoptosis enhancing nuclease): involved in, IBA; IEA

Genes annotated directly: involved in, IEA (6):
DDIT4, DYRK2, EP300, PML, RPS27L, SNW1

Genes annotated directly: involved in, IBA (6):
CDIP1, HIPK1, HIPK2, TMEM109, TP53, TP63

GO term: intrinsic apoptotic signaling pathway in response to DNA damage by p53 class mediator
The series of molecular signals in which an intracellular signal is conveyed to trigger the apoptotic death of a cell. The pathway is induced by the cell cycle regulator phosphoprotein p53, or an equivalent protein, in response to the detection of DNA damage, and ends when the execution phase of apoptosis is triggered.
Identifier: GO:0042771
Parent terms: is a intrinsic apoptotic signaling pathway in response to DNA damage; is a intrinsic apoptotic signaling pathway by p53 class mediator
